Cell type: Ductal cell, Bone marrow
Species: Homo sapiens
Database: CellMarker 2.0
Cell Ontology: CL:0002079
Papers: CD4 + and CD8 + cytotoxic T lymphocytes may induce mesenchymal cell apoptosis in IgG 8-related disease. The Journal of allergy and clinical immunology 2020 (PMID 32485263)
Tissue: Bone marrow
Condition: normal

Marker genes (1):
- PanCK: review (PMID 32485263)
